CEROID LIPOFUSCINOSIS, NEURONAL, 6
Homo sapiens, Enrichr library DisGeNET

Set type: genes associated with a disease
Resource: https://www.disgenet.org

Genes (9):
NUCLEOLIN STX6 GSK3B CLN5 MAPK1 SYP SMPD1 MAPK3 CLN6
